Gene list: mmu-miR-3082-3p
Species: Mus musculus
Database: Enrichr library miRTarBase 2017
Set type: experimentally supported targets of a microRNA
Resource: http://mirtarbase.mbc.nctu.edu.tw/

Genes (17):
H3c3 Rcan3 C16ORF91 Commd7 Rab11b Tfcp2l1 Efhc2 Tiprl Runx2 Cadm2 Grik3 Thap1 Ttll1 Ms4a15 Ube2v2 Stat1 Slc25a37
